Organism: Homo sapiens
Source: miEAA, NPInter precursor

microRNAs (1):
hsa-mir-661

microRNA set: circ-UBAP2
